Organism: Mus musculus
Source: Mouse Genome Informatics, Mammalian Phenotype annotations of single-gene genotypes

Genes whose perturbation gives this phenotype (49):
- Col19a1 (collagen, type XIX, alpha 1): Col19a1<tm2Rmz>/Col19a1<tm2Rmz> PMID:15302855
- Tal44H: Tal44H/Y
- spc (sparse coat): spc/spc
- cls: cls/cls
- Al: Al/Al
- Vcp (valosin containing protein): Vcp<tm1Itl>/Vcp<tm1Itl> PMID:23029473
- Aifm1 (apoptosis-inducing factor, mitochondrion-associated 1): Aifm1<Hq>/Aifm1<Hq>; Aifm1<Hq>/Y
- Csgalnact1 (chondroitin sulfate N-acetylgalactosaminyltransferase 1): Csgalnact1<tm1.1Migar>/Csgalnact1<tm1.1Migar> PMID:30459452
- Ptpn6 (protein tyrosine phosphatase, non-receptor type 6): Ptpn6<me>/Ptpn6<me> PMID:1184950; Ptpn6<me-v>/Ptpn6<me-v> PMID:7840851; Ptpn6<me-2J>/Ptpn6<me-2J> PMID:1184950
- Nsdhl (NAD(P) dependent steroid dehydrogenase-like): Nsdhl<Bpa-3H>/Nsdhl<+>; Nsdhl<Bpa-5H>/Nsdhl<+>; Nsdhl<Bpa-6H>/Nsdhl<+>
- Bcl2a1a (B cell leukemia/lymphoma 2 related protein A1a): Bcl2a1a<tm1Sen>/Bcl2a1a<tm1Sen> PMID:9841913
- crf5: crf5/crf5 PMID:12955145
- Ta33Hl: Ta33Hl/Ta33Hl; Ta33Hl/Y
- Col1a1 (collagen, type I, alpha 1): Col1a1<tm1Jae>/Col1a1<tm1Jae> PMID:7790374; Col1a1<tm1Jae>/Col1a1<+> PMID:7790374
- tbare: tbare/tbare
- Cidea (cell death-inducing DNA fragmentation factor, alpha subunit-like effector A): Cidea<tm1Pli>/Cidea<tm1Pli> PMID:24636991
- Edar (ectodysplasin-A receptor): Edar<dl>/Edar<dl> PMID:5361555; Edar<Tg(OVE1B)Ove>/Edar<Tg(OVE1B)Ove> PMID:2622338; Edar<dl-Btlr>/Edar<dl-Btlr>; 1 more
- Mmp14 (matrix metallopeptidase 14 (membrane-inserted)): Mmp14<tm1Hbh>/Mmp14<tm1Hbh> PMID:10520996
- Tmprss6 (transmembrane serine protease 6): Tmprss6<m5Btlr>/Tmprss6<m5Btlr>
- psds1l: psds1l/psds1l
- Col17a1 (collagen, type XVII, alpha 1): Col17a1<tm1Tiin>/Col17a1<tm1Tiin> PMID:22457199; Col17a1<tm1Tiin>/Col17a1<tm1Tiin> PMID:25310407
- Tal1 (T cell acute lymphocytic leukemia 1): Tal1<Hpt>/Tal1<+>; Tal1<Hpt>/Tal1<Hpt>
- iec: iec/iec
- Xlhl: Xlhl/Xlhl<+>
- Mut1756: Mut1756/Mut1756<+>; Mut1756/Mut1756
- Edaradd (EDAR associated via death domain): Edaradd<cr>/Edaradd<cr> PMID:24539712; Edaradd<cr-Btlr>/Edaradd<cr-Btlr>; Edaradd<cr-2Btlr>/Edaradd<cr-2Btlr>
- Hoxb8 (homeobox B8): Hoxb8<tm1.1Mrc>/Hoxb8<tm1.1Mrc> PMID:20510925
- Mecp2 (methyl CpG binding protein 2): Mecp2<tm1.1Dhy>/Y PMID:24352790
- Bhrd: Bhrd/Bhrd<+>
- Krt71 (keratin 71): Krt71<Ca-d>/Krt71<Ca-d>
- Otc (ornithine transcarbamylase): Otc<spf>/Otc<+>; Otc<spf-J>/Otc<+>
- Grhl1 (grainyhead like transcription factor 1): Grhl1<m1Btlr>/Grhl1<m1Btlr>
- Fa2h (fatty acid 2-hydroxylase): Fa2h<tm1Meck>/Fa2h<tm1Meck> PMID:21628453
- exf (exfoliative): exf/exf PMID:131843
- Nexmif (neurite extension and migration factor): Nexmif<tm1(KOMP)Wtsi>/Y PMID:31704787
- Hoxc13 (homeobox C13): Hoxc13<tm3Mrc>/Hoxc13<+> PMID:9789037; Hoxc13<tm3.1Mrc>/Hoxc13<+> PMID:9789037
- Hephl1 (hephaestin-like 1): Hephl1<cw-thd>/Hephl1<cw-thd>
- Ptch1 (patched 1): Ptch1<tm1Mps>/Ptch1<+> PMID:12648487
- Eda (ectodysplasin-A): Eda<Ta-6J>/Y PMID:14506134; Eda<Ta>/Y PMID:13103353; Eda<Ta-J>/Eda<+>
- Tom1l2 (target of myb1-like 2 (chicken)): Tom1l2<Gt(XG909)Byg>/Tom1l2<Gt(XG909)Byg> PMID:18343975
- Cask (calcium/calmodulin dependent serine protein kinase): Cask<Tg(Bnlf1)1Wln>/Cask<Tg(Bnlf1)1Wln> PMID:8494785
- Frl (furloss): Frl<a>/Frl<+> PMID:6863894; Frl<b>/Frl<+> PMID:6863894; Frl<c>/Frl<+> PMID:6863894
- Ndufs4 (NADH:ubiquinone oxidoreductase core subunit S4): Ndufs4<fky>/Ndufs4<fky> PMID:22535952
- Aars1 (alanyl-tRNA synthetase 1): Aars1<sti>/Aars1<sti> PMID:16906134
- Dsg3 (desmoglein 3): Dsg3<sqk>/Dsg3<sqk> PMID:25542773
- Hag: Hag/Hag PMID:12399393
- seb (seborrheic dermatitis): seb/seb
- Tpp2 (tripeptidyl peptidase II): Tpp2<tm1.1Gnie>/Tpp2<tm1.1Gnie> PMID:18362329
- Far2 (fatty acyl CoA reductase 2): Far2<tm2b(KOMP)Wtsi>/Far2<tm2b(KOMP)Wtsi> PMID:30372477

Further genes annotated to more specific terms (8):
- Alx4 (aristaless-like homeobox 4)
- Awat2 (acyl-CoA wax alcohol acyltransferase 2)
- Cc2d2a (coiled-coil and C2 domain containing 2A)
- Ctsl (cathepsin L)
- Dsg4 (desmoglein 4)
- Efemp2 (epidermal growth factor-containing fibulin-like extracellular matrix protein 2)
- Ercc2 (excision repair cross-complementing rodent repair deficiency, complementation group 2)
- Gata3 (GATA binding protein 3)

Phenotype: focal hair loss
focal absence of hair in areas where hair is normally expected; in rodents, often appearing behind the ears and on the tail, resulting in visible patches of skin and uneven spots of hair growth on the body
Identifier: MP:0000418
Synonyms: patchy fur; patchy hair
Parent terms: is a abnormal hair growth
Child terms with annotated genes: focal dorsal hair loss (8); focal ventral hair loss (2); focal hair loss in abdominal region (1); focal hair loss in head/neck region (2); focal hair loss in thorax region (1)
